Gene list: Mitochondrial complex I deficiency
Species: Homo sapiens
Database: Harmonizome dataset ClinVar Gene-Phenotype Associations
Link: http://www.omim.org/entry/252010
Set type: phenotype
Association: gene-phenotype associations by crowd-sourced curation
Measurement: genetic association by literature curation

Genes (13):
FOXRED1, NDUFAF1, NDUFAF2, NDUFAF4, NDUFAF5, NDUFB3, NDUFS1, NDUFS2, NDUFS4, NDUFS6, NDUFS8, NDUFV1, NUBPL
